Set: PMC10243915-uxad037 Suppl Supplementary Table s1a.pdf-154-ZBTB43 ZBTB43
Species: Homo sapiens
Database: Enrichr library Rummagene transcription factors
Study: PMC10243915
Set type: gene sets mined from supplementary tables of open-access papers
Resource: https://rummagene.com/

Genes (30):
AGR3, ARID2, ATXN1L, CCDC9, CLCN5, CPNE3, EP300, FMNL2, FOXO6, GTF3C5, GTSE1, HCCS, IGF2BP3, ITPKA, LGMN, LPCAT3, NME6, NTMT2, PEMT, PLXNB3, RNF186, RRP36, SFMBT1, SIAE, SRGAP1,
SSBP2, TBC1D10C, TMED7, TMED7-TICAM2, ZNF384
